Phenotype: abnormal retinol metabolism
Species: Mus musculus
Database: Mouse Genome Informatics, Mammalian Phenotype annotations of single-gene genotypes
Description: altered ability to metabolize retinol, which plays an essential role in metabolic functioning of the retina, and growth of and differentiation
Identifier: MP:0005444
Synonyms: abnormal vitamin A1 metabolism
Parent terms: is a abnormal vitamin A metabolism

Genes whose perturbation gives this phenotype (5):
- Adh1 (alcohol dehydrogenase 1 (class I)): Adh1<tm1Gdu>/Adh1<tm1Gdu> PMID:10358022; Adh1<tm2Gdu>/Adh1<tm2Gdu> PMID:11836246
- Adh7 (alcohol dehydrogenase 7 (class IV), mu or sigma polypeptide): Adh7<tm1Gdu>/Adh7<tm1Gdu> PMID:10402668
- Dhrs3 (dehydrogenase/reductase 3): Dhrs3<tm1Lex>/Dhrs3<tm1Lex> PMID:24005908; Dhrs3<tm1(NCOM)Mfgc>/Dhrs3<tm1(NCOM)Mfgc> PMID:24733397
- Rbp1 (retinol binding protein 1, cellular): Rbp1<tm1Ipc>/Rbp1<tm1Ipc> PMID:10487743
- Ttr (transthyretin): Ttr<tm1Wsb>/Ttr<tm1Wsb> PMID:8384721
